microRNA set: radial glial cell differentiation (GO:0060019)
Species: Mus musculus
Database: miEAA, GO Annotations indirect mature

microRNAs (60):
- mmu-let-7b-5p
- mmu-miR-106a-5p
- mmu-miR-106b-5p
- mmu-miR-1195
- mmu-miR-1199-5p
- mmu-miR-124-3p
- mmu-miR-125a-5p
- mmu-miR-125b-5p
- mmu-miR-129-5p
- mmu-miR-146a-5p
- mmu-miR-146b-5p
- mmu-miR-148a-3p
- mmu-miR-148b-3p
- mmu-miR-152-3p
- mmu-miR-17-5p
- mmu-miR-181a-5p
- mmu-miR-1843b-5p
- mmu-miR-185-5p
- mmu-miR-1933-3p
- mmu-miR-1943-5p
- mmu-miR-1960
- mmu-miR-20a-5p
- mmu-miR-223-3p
- mmu-miR-24-3p
- mmu-miR-290a-5p
- mmu-miR-292a-5p
- mmu-miR-297b-3p
- mmu-miR-298-5p
- mmu-miR-3089-5p
- mmu-miR-31-5p
- mmu-miR-3110-5p
- mmu-miR-343
- mmu-miR-3473a
- mmu-miR-3473c
- mmu-miR-3572-3p
- mmu-miR-363-5p
- mmu-miR-376b-3p
- mmu-miR-376c-3p
- mmu-miR-434-3p
- mmu-miR-465a-3p
- mmu-miR-465b-3p
- mmu-miR-465c-3p
- mmu-miR-466a-3p
- mmu-miR-466d-3p
- mmu-miR-466e-3p
- mmu-miR-466f-3p
- mmu-miR-466m-3p
- mmu-miR-466o-3p
- mmu-miR-467f
- mmu-miR-467g
- mmu-miR-5125
- mmu-miR-669b-5p
- mmu-miR-669f-3p
- mmu-miR-701-5p
- mmu-miR-709
- mmu-miR-764-3p
- mmu-miR-804
- mmu-miR-876-5p
- mmu-miR-882
- mmu-miR-93-5p
